# HIC2 (HIC ZBTB transcriptional repressor 2)

Organism: Homo sapiens
Source: ChEA3 tissue library, innate immunity
Content: genes co-expressed with the factor in samples of this tissue

Co-expressed genes (300):
COL8A2, TATDN2P2, FLNA, GALNS, ADCY3, GM2A, TRAPPC10, TEKTIP1, ITGAX, ATP1A1, G6PD, OTUB2, ZNF316, KCNA10, LONRF3, MFSD12, HMGXB3, CDH23, AP3D1, PI4KA, MEP1A, GAL, IGF2R, ATG2A, UBN1,
RAPGEF1, FGR, SMCR8, SLC6A6, SLC9A1, FAM120A, TMEM63A, CSTB, NUMB, ITGA3, TGM2, BAHD1, PI4KAP2, ZDHHC5, CDK18, ZNF646, MAFF, ST14, TMEM164, SLC38A12, PCARE, LIMK1, TM4SF19, RHBDF1, AFAP1L1,
KCNJ1, DNM2, RAPGEF3, ZCCHC2, ALPK3, KDM5C, LOC102723475, PPP2R5A, CHI3L1, TMEM127, SPOCD1, SEC16A, DOCK3, NBEAL2, TXNRD1, UPF1, NAF1, SH3BP2, GDF15, NACC1, HAVCR1, MADD, RP11-740D6.3, SULT1C2, EIF4G1,
RHOBTB2, TEX2, ACTN1, UBR4, DLST, AHCYL1, TBC1D8, CHIT1, HMG20B, ATXN1L, PEBP4, ALX3, WASF2, SLC15A3, PIEZO1, GPD1, ARHGEF2, GUCD1, DOP1B, CIRSR, ATP11A, AMZ1, SH2B3, PDE8A, RFX1,
RP11-958N24.1, EP300, FLII, VWF, KRT79, BMS1P3, GUSB, BAG3, IQSEC1, INO80, AC090498.1, KCP, STARD8, ITPR1, CLPTM1, GJA5, CTNS, ZBTB47, MYH9, OGDH, ZBTB40, GATAD2A, ZZEF1, CD52, ZSWIM8,
USP2, TGFBRAP1, ERGIC1, BRPF1, PRDM4, SLC31A1, OVOL1, ZNF317, SH3BP5, NPLOC4, MRAS, ATF3, VWA5A, RP11-96C23.11, ARHGEF34P, HSD3B7, KEL, AP5B1, PHKA1, RP11-47G11.2, TDRD9, KANK4, GAK, ASPHD1, RP11-309L24.4,
LASP1, CSF1, SHANK3, ILRUN, CAMTA2, KCNJ5-AS1, SPTY2D1, WDR1, CD164, CORO2A, IL17RA, PDE3B, NUFIP2, LRCH1, RP11-807H22.6, TMEM114, ANXA11, SLC1A4, MGLL, FLCN, CYSTM1, TIRAP, POLG, LDLRAP1, TTLL4,
MAP3K5, AMBRA1, JOSD1, ATP11B, BEND3P2, GBF1, FAM53C, SLAIN2, HTT, ASXL2, CLUH, KLK4, ATP6AP1, KCNC3, EPAS1, LRRFIP1, MAP2K7, SERTAD2, PEX14, PKD1P1, GPAT2, RCOR1, ITPRIP, EGR2, ZNF385A,
SLC28A3, TNFSF14, NCEH1, USP36, SLC26A11, CYGB, ADIPOR2, OTUD4, GIPC3, SLC12A6, ZXDC, CAST, FBRS, ATP6V0D2, WFIKKN2, NRIP3, ZBTB34, NMRK2, CLIP4, SLC29A3, MED12, KLK13, DUSP13B, ARFGEF2, TMBIM1,
AGPAT3, PLEKHM1, GPC4, EML4, TRPV2, NPC1, PTPRE, RRBP1, ST6GALNAC6, MOSPD1, AL109923.1, LCP1, ASAP1, ELF4, REXO1, PIP5K1C, KRT4, MNT, KHNYN, IPO13, ARHGEF18, MFN2, ARHGEF5, CHST11, FCMR,
RAVER1, BRD2, ZBTB12BP, PGAP6, NRBP1, SH3RF3, RPS6KA1, PDPK1, FBXO33, MAFK, MUC20P1, FKBP15, ACOT2, CPEB4, PLXNA1, XXBAC-BPG111L9.8, KCNE1, PPARG, ZDHHC3, GID4, RP11-120K18.3, PPFIA1, MREG, ITGAM, MCU,
QRICH1, SLC6A7, RBM19, PCNX3, RSPH3, SUPT6H, TBC1D2, PTBP1, LRRC8A, ANKHD1-EIF4EBP3, ALAS1, DCSTAMP, SACK1H, DIAPH1, RNF111, ATP2A2, PLEK, DDI2, TRIM35, PLEKHB2, MYO9B, NRROS, GSR, CDK12, CRAMP1
